autosomal recessive progressive external ophthalmoplegia with mitochondrial DNA deletions 4
Rattus norvegicus, Alliance of Genome Resources disease annotations

A chronic progressive external ophthalmoplegia characterized by adult onset of eye muscle weakness and proximal limb muscle weakness that has material basis in homozygous or compound heterozygous mutation in the DGUOK gene on chromosome 2p13.1.

Identifier: DOID:0111516
Synonyms: adult-onset multiple mitochondrial DNA deletion syndrome due to DGUOK deficiency; adult-onset multiple mtDNA deletion syndrome due to DGUOK deficiency; PEOB4; progressive external ophthalmoplegia, autosomal recessive 4
Parent terms: is a Progressive External Ophthalmoplegia with Mitochondrial DNA Deletions, Autosomal Recessive
Evidence codes: IEA electronic annotation

Associated genes (1):
- Dguok (deoxyguanosine kinase): implicated via orthology, IEA based on DGUOK (Hsa)
